Organism: Homo sapiens
Source: Enrichr library DepMap WG CRISPR Screens Broad CellLines 2019
Set type: genes whose CRISPR knockout reduces the fitness of a cancer cell line
Resource: https://depmap.org/

Genes (288):
ABHD17A, ACTG1, ACTR3, ACTR5, ADNP, AGO1, AHCYL1, AIP, AKR7A3, APC, ARF1, ARHGAP9, ARMC5, ARMH1, ARPC2, ATP2C1, ATP5IF1, ATXN7L3, BCAS3, BECN1, BRAT1, BRPF1, BTF3, C19orf25, CAMSAP2,
CAND1, CBFB, CCDC144A, CCDC43, CCDC78, CCNC, CCP110, CDCA3, CDH26, CDPF1, CDV3, CENPL, CEP135, CEP97, CEPT1, CERS4, CFAP144, CHRND, CKS1B, CLDN6, CMIP, CNEP1R1, COX10, COX18, CREBBP,
CRYBB3, CTDNEP1, CTU1, CYFIP1, DARS2, DDX17, DERL2, DHX29, DMRTA2, DNAJC13, DNAJC19, DNM1, DPH1, DPH2, DROSHA, E2F3, EAF1, EED, EEF1E1, EML6, EP300, ERCC4, ESPN, EXTL2, FDX1,
FEM1A, FGFR1, FKBP1A, FOSL1, FSAF1, GABPB1, GAS2L2, GNAI2, GNAI3, GNB1, GOLGA8N, GON4L, GPAT2, GPR61, GSX2, GTF2H2, H2BC3, H3-3B, H3C1, HAO2, HIPK1, HNRNPCL1, HNRNPD, HS6ST1, IFNLR1,
IHO1, IMPDH1, INTS12, ITGB1, JHY, JUN, KAT2A, KCNA10, KCTD10, KDF1, KDSR, KLF16, KPNA2, KPNA6, KRT16, KRT17, KRT18, KRTAP9-4, LARP1, LCE1E, LIG1, LIMS1, LPAR1, LSM10, MAPK1,
MAPKAP1, MARK2, MED27, MEN1, METTL23, MIB1, MICOS13, MIEF2, MINDY2, MRPS2, MSRB1, MTRNR2L1, MYCBP, NACA2, NDUFB7, NEMF, NFATC2IP, NIPBL, NPIPA5, NPIPB5, NR0B2, NRAS, NRBF2, NSMCE4A, NSRP1,
NSUN4, NUP58, OBP2A, ODR4, OGFOD1, OPA1, OR4A47, OR4N2, OVGP1, P3H1, PARN, PCSK9, PDCL, PDGFRA, PDS5A, PDZK1IP1, PEF1, PEX11B, PITRM1, PLCG1, PNRC2, POLR1G, POTEC, PPM1J, PRAMEF17,
PRAMEF5, PREX1, PRKAR1A, PRKCE, PROCA1, PSAT1, PTMA, PYURF, QRICH1, RAB4A, RAD54L, RAF1, RAP1A, RAP2A, RASL10A, RBFOX2, RHEB, RITA1, RNF11, RPL13A, RPL22L1, RPS26, RPUSD3, SAP130, SECISBP2,
SEPHS1, SERPINB6, SET, SGPP1, SHOC2, SKAP1, SLC25A28, SLC25A34, SLC2A1, SLC35G6, SLC44A3, SLC4A5, SLC71A1, SLX1A, SMARCA5, SMURF2, SNAP29, SNRPA, SNRPB2, SOX10, SSB, SSH1, STAG1, SUPT20H, SURF4,
SYNGR1, SYT15, TADA1, TADA2B, TAF1A, TAF3, TAF4, TAF5L, TAF6L, TBC1D28, TEKT2, TFPT, TIGD1, TIMM17A, TIMMDC1, TMEM201, TMEM240, TMEM69, TMEM82, TMEM97, TRIP13, TRMT10C, TRNP1, TSC22D2, TSHB,
TSSK3, TTC14, TUBD1, TVP23C, TWF1, TWIST2, TXN2, TXNDC17, UBALD1, UBE4B, UCHL5, UFC1, UFSP2, UGT1A8, UGT2B11, USP18, USP35, UTP6, UVRAG, VPS36, VPS72, WARS2, WBP1L, WDR83OS, WDTC1,
YME1L1, YPEL1, YPEL3, YWHAZ, ZACN, ZBTB7A, ZC3H11A, ZC3H13, ZNF335, ZNF511, ZNF629, ZPBP2, ZSWIM7

Gene list: 42-MG-BA
